# ZNF217 (zinc finger protein 217)

Organism: Homo sapiens
Source: ChEA3, ARCHS4 co-expression library
Content: the 300 genes whose expression follows the factor's most closely across public RNA-seq samples

Co-expressed genes (300):
NCOA3, USP32, SPTSSB, TRIM37, RPS6KB1, CSDE1, FOXA1, PSMD6, SMARCD2, BCAS3, GRHL2, GATA3, BRIP1, CDH1, HIPK1, CLTC, TMEM64, KRT8, PPM1D, KRT80, SLC39A6, SP1, APPBP2, XBP1, NRAS,
MED13, SULF2, HEATR6, PREX1, AKT1, N4BP3, ESRP2, VMP1, FAM120A, SEC16A, CERS2, PIEZO1, GFRA1, EIF4B, BCL9L, SEMA3C, KRT18, TRIM33, SACK1B, RAD23B, KDM2A, IRS1, NUFIP2, GSE1, UBR5,
CACNG4, ESR1, NSD1, TRIM25, SLC25A24, BLTP2, TBC1D9, PAK2, PTBP3, APH1A, SACK1H, PABPC1, IQGAP1, ZNF512B, MED13L, PCNX3, DDX42, BMP7, GREB1, TRRAP, NOP9, SMCR8, RXRA, SYTL2, G6PD,
MCL1, IGSF3, PRMT6, ZDHHC20, EIF4G1, PPP1R3D, SLC9A2, SLC38A1, ESRP1, CYB561, MLPH, ADAR, MYO5C, PBX2, ISY1-RAB43, NACC1, ERGIC1, TET3, PARD6B, ACIN1, LMNB1, ERBB3, CELSR2, IGF2R, PIP5K1A,
LARP1, PLCG1, SPDEF, TLK2, MARK2, CPT1A, HNRNPUL1, HDGF, LLGL2, LSM14B, VANGL1, INPPL1, SMG7, LRATD2, UPF1, ZDHHC7, JPT2, NHSL3, KRT19, TRIP12, ATXN1L, EEIG2, EEF1A2, ADAMTS19, KMT2D,
LPCAT1, UBE2Z, NMTRS-TGA3-1, IGHD1-1, IGHD1-14, IGHD1-20, IGHD1-26, IGHD1-7, IGHD1OR15-1A, IGHD1OR15-1B, IGHD2-21, IGHD4-11, IGHD4-17, IGHD4-23, IGHD4-4, IGHD4OR15-4A, IGHD4OR15-4B, IGHD5-12, IGHD5-18, IGHD5-24, IGHD5-5, IGHD5OR15-5A, IGHD5OR15-5B, IGHD6-13, IGHD6-19,
IGHD6-25, IGHD6-6, IGHD7-27, IGHVIII-22-2, TRBD1, TRDD1, TRDD2, TRDD3, TRIM60P10Y, CDC42BPG, ELOCP4, IGHD3OR15-3A, IGHD3OR15-3B, KHNYN, DIDO1, TSPY21P, RNF169, KRTAP5-14P, ELOCP13, YWHAEP2, ATAD2, RCC2, TSPY16P, GTF2I, MTND3P3,
HUWE1, TCF20, SSH3, ELOCP9, IGHD2OR15-2A, IGHD2OR15-2B, AP1G1, PPP1R15B, CDY8P, ERMP1, ARHGAP35, PURB, CNOT1, RASSF3, MAML1, SMG1, ACTR2, NUP210, GCN1, EEIG1, ZBTB7B, PRRC2A, U2AF2, CANT1, SRRM2,
MTND3P20, SPOPL, UBTF, ZBTB42, TFAP2C, INPP4B, NET1, HOXC13, HNRNPUL2-BSCL2, NOTCH2, USP7, PACS1, EEF2, HNRNPL, RARG, GTF3C1, CDKN1B, FAM91A1, RBBP8NL, EPPK1, ZNF646, ELF4, ULK1, ATP11B, EPHB4,
KDM3B, IGKV2D-36, ASXL2, STC2, SLC6A6, ELOCP10, ELOCP34, JADE2, ELK4, GNB2, CACNA1H, ZC3H11A, TRPM7, SF3B3, NUP153, FBRS, ZNF664, PPP4R3A, PCBP2, EPN3, DKK1, ENSA, MTA2, TAOK2, ANKRD52,
FKBP4, PRPF8, BAZ2A, WWP1, TAF4, CRIPTOP1, SUPT6H, CCDC85C, WDR26, PICALM, NBEAL2, CENPB, GID8, RARA, HDLBP, DCLRE1B, SH3GLB2, HNRNPU, CHST15, ARFGEF2, DICER1, TATDN2, XPO6, HNRNPAB, STARD10,
RAB35, OSGIN2, USP9YP24, CHD8, GATAD2A, MYH9, EP300, MAZ, BRK1P2, VAPB, TRAF7, UBP1, RCOR1, RPL12, EIF3C, EIF3B, SEPTIN9, ADIPOR2, TMEM164, XPO1, VAV2, IGHVII-67-1, GLYR1, DNM2, AREG
